kynureninase activity
Macaca mulatta, Gene Ontology annotations

Catalysis of the reaction: L-kynurenine + H2O = anthranilate + L-alanine + H+. Also acts on 3'-hydroxykynurenine and some other (3-arylcarbonyl)- alanines.

Identifier: GO:0030429
Parent terms: is a hydrolase activity, acting on carbon-carbon bonds, in ketonic substances
Aspect: molecular function
Evidence codes: IBA biological aspect of ancestor; IEA electronic annotation

Genes annotated directly (1):
- KYNU (kynureninase): enables, IBA; IEA
